Gene list: PMC7338995-mmc9.xlsx-Sheet1-1 Cluster Down
Species: Homo sapiens
Database: Enrichr library Rummagene signatures
Study: PMC7338995
Set type: gene sets mined from supplementary tables of open-access papers
Resource: https://rummagene.com/

Labelled down (834):
SIRPG, OSBPL10, GNG4, SIRPB1, PHF19, SLC6A9, CCNB2, MDFI, GPT2, H4C9, CCNA2, RAC2, CD22, ULBP3, WDR76, RAMP1, BARX2, LIF, MOCOS, TBXAS1, TRIM77, KIF18B, GJB3, TESC, DNA2,
H4C6, MMP10, INSYN2B, CYP27B1, CNIH3, PIMREG, PRB4, FERMT1, GDA, MRGPRX2, ANPEP, LRP8, PRKAR2B, E2F7, TRIM43, PTTG3P, ANO4, H4C13, LAMP3, TRPM8, ULBP1, MT2A, HPDL, FBXO43, CCSER1,
IL21R, LPAR3, IL12A, REM1, HPCAL1, RBM14-RBM4, PLAUR, EXTL1, S100A13, H4C2, FABP4, SP140L, MID1IP1, POLR2M, SERPIND1, TOP2A, UNC5D, ANXA10, CDC20, CDCA7, TINAGL1, CKS1B, RASSF8, EDNRA, COL6A3,
SOD3, DPYSL5, MUC5B, CIDEC, TRIM49B, UBE2T, FUT1, KIF14, FOSL1, H2AC20, FANCI, SLAMF9, GBX2, TRIM51G, DCBLD2, ARG2, STMN1, TRIM49C, CORO2B, CX3CL1, WNK4, FCER1G, PITPNC1, AURKB, SH2D2A,
TRIB2, PNMT, ICOSLG, SERPINA6, DUSP5, CHRDL1, NT5C1A, RNF5, HMGA2, LFNG, NHSL1, DUSP6, PTHLH, TNFRSF21, MAD2L1, CTHRC1, CENPM, LOXL4, NRGN, PLK1, BUB1B, BEX2, TNNT1, METTL27, AKNA,
PRR11, TNFRSF10B, RCAN1, ISG20, FRMD4B, OSCAR, LYL1, MCM10, AUNIP, THSD4, APOBEC3F, APOBEC3H, ACSL3, MGLL, ARHGAP11A, S1PR4, IL33R, MANSC1, GPR55, ST3GAL4, TFF2, PAPSS2, A4GALT, IL20RB, CDCA5,
APOD, TTK, BMP7, WDR62, SHCBP1, FAM20C, SERTAD4, INAVA, AREG, GRM8, RUMY4, CITED4, RRM2, KIF11, PTGES, CDCA4, SLC26A2, HR, SFN, KIF23, PPP1R14C, ETV5, CD96, SERPINA5, JDP2,
ITIH6, OLIG2, SRRM3, MTHFD2, P4HA3, KIF2C, NPAS2, TNFRSF10A, TBL1X, EXO1, LARGE2, H4C3, NEIL3, HES1, POLE2, NTSR1, ERRFI1, B3GALT5, ITPR3, FGF14, TXK, PLAC8, SPRR2E, PRH2, TMEM158,
NPFF, PRSS33, ADGRG1, ZWINT, PPM1J, FST, PLAU, WIPF1, MRGPRX3, PLEKHB1, SYCE3, TIAM1, KCNJ12, CDKN3, MLPH, KIF18A, OSBPL6, KIAA1755, BUB1B-PAK6, CNTNAP3B, RGS2, CSGALNACT1, H2BC13, PALM3, SPRY2,
PLK4, TRIM49D1, H4C1, TRIM64B, TCEA3, B3GAT1, MYRF, ALDH1A3, KIF20A, EGR3, BIRC5, KLRC2, TPX2, OIP5, DEPDC7, SNRPB2, SLC20A1, LDLR, SHISA2, OLIG1, NPPC, B3GNT5, E2F2, ITGA10, PTPRO,
ANP32E, PBK, SLC14A1, ACSS2, CCNA1, RPH3AL, ERCC6L, GABRA5, ABCA6, SRPX, TMSB4X, PLEK2, COXFA4L2, KNL1, GINS1, SP140, SCARA5, PHGDH, SERPINE1, KCNG1, H4C16, B3GNT7, BUB1, ITGB5, SNCG,
LARP6, SULT1B1, ACOX2, TMEM190, SH2B3, RMI2, MIA, PPP1R1B, TNFRSF10D, CEP55, SKA3, CBS, GALNT4, HMMR, MISP, LONRF3, DLGAP5, BRCA1, TSPAN18, H3C13, DMRT2, DENND10P1, PTPN22, VEPH1, SPRY4,
S100A6, VAT1L, FCER2, H3C15, PHLDA2, PPARG, ATAD2, TMEM233, ARHGAP26, KISS1, RNF182, MYB, AJAP1, ASF1B, HIVEP3, COL4A1, GNAS, APOBEC3G, PMEPA1, CDT1, KIAA0040, GSN, INHBA, RAB39B, ORC1,
NUSAP1, STIL, NES, CLDN4, RIPOR2, CALHM6, TM4SF1, BRCA2, ARHGDIG, DHRS2, DENND10, CMKLR1, LAPTM5, HS3ST1, ZP1, NECAB2, CDK1, CDC25A, ASNS, SMIM1, HAPLN1, EGR1, KRTAP19-3, GRAP2, KRT14,
SPOCD1, DDIT3, TRIM64, PCDHGB5, FREM1, CEBPG, KRT9, VSNL1, MYBL2, ULBP2, IQCJ-SCHIP1, ROBO4, ACTN1, EZH2, ALDH1L2, SLC1A1, TIMP3, RUMY3, CDCA8, HHEX, PRRX2, CHST6, PIM1, S100A1, SYTL5,
RGS10, HASPIN, ESM1, WNT7B, ANLN, MELK, ERO1B, DLGAP1, SLC7A11, NRTN, AXL, CAMK4, FRMD3, BCAR3, SMOX, TBL1Y, CHST1, PDE3A, MAFF, RELL1, PINLYP, PDE2A, STX1A, IGF2BP3, GALNT6,
TRPV4, FHL2, AARSD1, EPB41L4B, ADGRF1, CCNE2, SH2D1B, PTPDC1, TRIM49, PPP2R2C, ANXA1, TRIM62, LTBP2, RUMY2, TMCC3, KCNMA1, CLSPN, ATP6V0A4, ARPP21, TFB1M, IL11, CNTNAP3, TRIM7, CENPE, OXCT2,
CDCP1, APOBEC3D, CPN1, PTTG1, AEN, CCND1, PCK2, TGM2, F2RL1, UBASH3B, SLC30A3, HOXB9, BAIAP2L2, NIPAL1, PRC1, CENPH, IL13RA2, FABP6, STC1, SERPINB7, LYPD3, COL13A1, TNFRSF10C, FGFBP1, MCEMP1,
KIF21B, S100A2, BATF3, CENPU, BAIAP2L1, GINS2, GFPT1, ORC6, KLF4, NGEF, SLC3A2, BLM, FOXL1, UHRF1, HMX3, ITPRIP, GPRC5A, POLR3G, KLRC4, TLR6, NMU, PCK1, TYMS, KIFC1, CDCA2,
ECSCR, SLC7A5, ZNF469, SPRR2B, TUBE1, KRT80, VGF, CHAC1, GNGT2, H4C14, ITGA1, FGFR3, MMP9, CEMIP, CTLA4, LAT2, PYGB, CCNF, CCL26, APOC1, PLEKHH2, TMPO, POC1A, LCN2, BIK,
TEX19, FAM241A, RAB34, CEMIP2, PRIM1, TROAP, SOX8, ECM2, CDC25C, CDKN1C, GOLGA7B, LYZ, NET1, HMGB2, GADD45A, ADGRL4, SACK1D, XRCC2, OPRD1, MCTP1, TGFA, RAD51, PFKFB4, GFPT2, H4C12,
PDGFB, MAP3K7CL, EYA1, KIF4A, PADI3, SPSB4, RBM14, SPRR2D, SLC16A3, MOSMO, AMACR, SDC1, SMAGP, HMGA1, PTTG2, ARHGEF2, HELLS, CALHM3, GEM, CEP128, BMP8B, NEDD9, SERINC2, SH3KBP1, PCSK1,
ASPM, AGMO, CKAP2L, SHROOM2, FAM167A, GPR153, SPRED3, CNTRL, DUSP2, BEX1, EIF4EBP1, CSTA, TGFBR3L, ABHD17C, FRMD4A, LMNB1, RAB17, AMIGO2, GALNT14, SPAG5, NPAS1, CATSPER1, E2F1, CENPF, TRIM51,
MND1, CDC6, CCNB1, UBE2S, TOX2, CYB5R2, TSPAN13, BMP8A, RAD54L, ZBTB38, ITGA3, CDC45, TAFA3, FOXD2, OCA2, KIF22, PMAIP1, AKAP12, S100A16, TRIM64C, FGF12, CATSPERZ, IL18, ABI3, SOX11,
FARP1, SESN2, ITGB3, NUF2, TCIM, KIF15, SPINK4, TNFRSF8, PLS1, IQGAP3, GPR3, MYZAP, HMCN1, H2AP, MPP4, GCOM1, ZFP42, SLCO4A1, IRX1, NOX4, TRIM49D2, NHS, ITGAX, MOK, H4C4,
NCAPH, DOCK2, SGCG, PRH1, PDE9A, CD52, UBE2C, TNC, IL1A, CAPNS2, TTC29, NPTX2, INPP5F, CHEK1, CA9, CSF2, TSLP, KCNJ15, CHST5, ANKRD1, TFAP2C, CENPW, MRGPRX4, CENPA, RGS17,
BMX, DNAH9, CSPG4, PDCL2, TLR4, SYT1, TOP1, SKA1, SLC6A15, CARD11, KLHDC7B, H4C15, IER3, TMEM156, SERTM1, H2AC7, CALB2, DEPDC1B, MKI67, EPHB1, LY6K, KCNN4, IL31RA, GTSE1, GRB10,
LRATD2, STARD4, ENO2, SACK1B, FXYD7, PRB1, UNC13A, ETV4, DEPDC1, ESPL1, S100A5, MTHFD1L, PLN, IQCF1, HJURP, FANCD2, SPRR2G, DUSP4, ARC, FGF21, FOXC2, TMC7, JAG1, RUBCNL, FGFRL1,
SYNGR3, TRIM43B, KRT81, DIAPH3, TK1, TRAF1, COL4A2, NT5E, ODC1, H4C8, SEMA3F, PXN, FSCN1, HTRA3, LHX1, GRHL3, SLC24A3, SMOC1, UBALD2, B4GALNT1, ANO1, POC1B-GALNT4, SPX, HKDC1, CNTF,
SH3RF3, PCED1B, KIF1A, GAL, KCNJ18, TMEM154, SFRP1, LAD1, MT1X, LEF1, PRB3, TEX30, PLXNA4, KYNU, PDZD2, NDC80, FGF13, CDK14, ITGA9, CENPK, APOBEC3B, MYH15, VEGFC, SLC24A2, RFC4,
DCPS, ART3, ARNT2, CNTNAP3C, H3C14, SPC24, AURKA, MFAP2, PTGES3L-AARSD1, CAMP, PXYLP1, PSAT1, AGAP2, LPL, AARS1, GJB1, DTL, RAMP2, UCN2, PTPRR, CIP2A, UPP1, NEK2, FLRT2, NCAPG,
PCLAF, SPATS2L, PDE10A, ADM2, SPTB, USP53, TRIML2, CCL20, CDCA3, GDF15, PRB2, ROPN1L, PGF, SPRR2A, QRFPR, TCF19, EMP2, PTPRN, PTPRH, SGO1, HOXC12, INHBE, H2AC21, CDRT4, RUMY1,
SERPINA3, PDGFA, BARX1, PAK6, PRDM8, ANKRD55, H4C5, H2AZ1, SPRR2F, ABTB3, FOXM1, TMSB15A, TAGLN3, SLC35G2, TRIB3, KIF4B, GRAMD1B, ESCO2, RAD51AP1, MCIDAS, H4C11, CMTM7, PRELID3B, CD55, PKMYT1,
PLA2G7, GABRG3, SERPINE2, MICAL2, APOA2, ARL14EPL, TFPI2, SMS, CTH
